Set: GOBP_AROMATIC_AMINO_ACID_CATABOLIC_PROCESS
Species: Mus musculus
Database: MSigDB 2026.2.Mm, GO biological process
Description: aromatic amino acid catabolic process
Exact source: GO:0009074

Members (21):
- Kmo (kynurenine 3-monooxygenase)
- Ido1 (indoleamine 2,3-dioxygenase 1)
- Hpd (4-hydroxyphenylpyruvic acid dioxygenase)
- Kynu (kynureninase)
- Hal (histidine ammonia lyase)
- Afmid (arylformamidase)
- Il4i1 (interleukin 4 induced 1)
- Pah (phenylalanine hydroxylase)
- Kyat3 (kynurenine aminotransferase 3)
- Fah (fumarylacetoacetate hydrolase)
- Tdo2 (tryptophan 2,3-dioxygenase)
- Gstz1 (glutathione transferase zeta 1 (maleylacetoacetate isomerase))
- Hdc (histidine decarboxylase)
- Acmsd (amino carboxymuconate semialdehyde decarboxylase)
- Tat (tyrosine aminotransferase)
- Uroc1 (urocanase domain containing 1)
- Amdhd1 (amidohydrolase domain containing 1)
- Ido2 (indoleamine 2,3-dioxygenase 2)
- Hgd (homogentisate 1, 2-dioxygenase)
- Ftcd (formiminotransferase cyclodeaminase)
- Haao (3-hydroxyanthranilate 3,4-dioxygenase)
